B3GALT5-AS1
Homo sapiens, Enrichr library lncHUB lncRNA Co-Expression

Set type: genes whose expression correlates most with the named gene across public RNA-seq samples
Resource: https://amp.pharm.mssm.edu/lnchub/

Genes (100):
JCHAIN NR3C2 ITM2C GFAP ADAMDEC1 PADI2 SRI SH3BGR CALM2 IGSF5 PLEKHA7 PLCE1 MYO1A BCL2L15 CA7 RFX4 BTNL8 MIER3 PAQR8 SDCBP2 GPA33 ZBTB7C LPCAT4 TSPAN3 CHP2
GORASP1 INSL5 PGCKA1 TMEM236 CEACAM7 MS4A12 BEST4 BTNL3 TJP3 GCNT3 CCL28 FAM187A REP15 FAM3D BCAS1 CAPN9 PLAC8 TMEM9B ZG16 VILL LRRC31 OTOP2 PPP1R36 B3GNT7 NXPE4
LRRC66 BEST2 ETHE1 CLDN23 CDC42EP4 ST6GALNAC6 MUC12 PHLPP2 SLC26A3 RALGPS1 TRPM6 DNAAF19 FFAR4 SULT1B1 COXFA4L3 CAPN5 TMEM238L PLCD1 VSIG2 MARCHF3 NXPE1 VWA5A CA4 B3GALT5 LRRC19
SLC26A2 ENAM ZNF575 TMIGD1 LYPD8 KRT20 DHRS9 GUCA2A SACK1E GGT6 ST6GALNAC1 PIRT GUCA2B ISX CLCA4 LGALS4 FER1L6 ATP8B1 CNNM4 PTPRH HIGD1A CHST5 PLEKHA6 CA1 RHBDL2
